# glucocorticoid deficiency 4 with or without mineralocorticoid deficiency

Organism: Rattus norvegicus
Source: Rat Genome Database disease ontology annotations
Evidence codes: ISO sequence orthology

A familial glucocorticoid deficiency that has material basis in homozygous or compound heterozygous mutation in the NNT gene on chromosome 5p12.

Genes annotated directly (1):
- Nnt (nicotinamide nucleotide transhydrogenase): ISO from OMIM; ISO from ClinVar PMID:25741868

Identifier: DOID:0061243
Synonyms: GCCD4; Glucocorticoid Deficiency 4
Parent terms: is a autosomal recessive disease; is a familial glucocorticoid deficiency; is a Adrenal Insufficiency
